ZNF32 (zinc finger protein 32)
Homo sapiens, ChEA3 tissue library, heart

Content: genes co-expressed with the factor in samples of this tissue

Co-expressed genes (300):
LSM1 DHRS4 MTLN EEF1D DEXI ACAA1 SNAPC5 PSMB3 COX20 CBY1 CCNQ YPEL3 MIPEP C6orf47 ST6GALNAC6 ZBED1 PGAM2 ZSWIM9 COA6 GPS2 PSMD7 STUB1 MED11 AKTIP RAI2
ATP6V0E2 COQ9 ILK AP003419.11 COX7B DHRS4L2 ZNF174 PSMB9 MRPS2 NUDT7 RPS2P32 GABARAP SMIM10 AARSD1 RP13-512J5.1 MDP1 INTS12 NAA60 RCC1L PPIE KIF9 TMEM256 ABHD11 CCDC32 AAMDC
AK1 NUDT14 CCM2L GABARAPL1 RP11-949J7.8 RITA1 THTPA METTL17 OPLAH LGALS9 ADH1C NDUFV2P1 ADIRF ARIH2 EOLA1 POLR1H CHMP6 MRPS9 CRADD EOLA2 JAG2 BCL7C MRPL36 KRT8P12 RBFA
SERGEF RNF166 UFC1 LAP3 PRR34 AC097374.2 ABHD16A POMT1 L3MBTL2 NINJ2 OGFOD2 GBGT1 SULT1A4 CASP1 PLEKHO1 ZC3HC1 IQSEC3 OVCA2 POLDIP2 TGFBR3L BAHD1 NANOS1 STN1 MRPL46 NSFL1C
BRMS1L RP3-461F17.3 RNASE4 HSD17B3 C14orf180 ZNF404 IK GPR132 RAB1B RASA4CP OAS1 NEURL4 RHOBTB2 AC145212.1 IFNAR2 AP4B1 ARL2BP GCSHP5 RPL23AP1 PINK1 CALM1 CPT2 COX8A SMIM10L2B ATG101
GOLGA7B SSPN CELF6 CFAP410 MRPS31 VXN EEF2KMT ZNF337 RP11-96A1.4 NOL12 UBE2L3 JMJD8 SIGLEC16 EMC9 MAN2A2 KIAA1614 CIBAR1 MT1M VPS51 AP000347.4 GDE1 LAMTOR5 TMEM139 CD33 TICAM2
HLA-K KIAA0040 IGKC MED4 CTXND1 RPL23AP49 TEKT4 CENPBD1P ZNF593 MED27 MAFIP CBR3 PICK1 ZDHHC4 SPNS3 CMTM2 SLX1B CD48 LILRA6 TCP10L MALL ADGRG3 SYNM RP11-108M9.5 OR7E47P
RP11-111F5.5 SLC25A18 RP11-903H12.5 MSH5-SAPCD1 HOXA4 APBB1IP ZNF629 FCGR1A CCRL2 RNF185 DENND2B C1QTNF9B IGLC1 MT1L ARL6IP4 ZNF205 RIPOR1 UCHL3 CEL FAM53C ZNF341 GFER ACTG1P17 TTC4 OS9
TIRAP PVRIG INCA1 REP15 GPR162 RP11-106M3.2 CYP4F35P SULT1A2 PIGBOS1 THAP3 TMEM62 UGT2B4 PLA2G15 MYL9 FCGR2B ZBTB45 SLC38A3 NUTM2D ZFP92 MBLAC1 FAM151A RIOX1 BLNK MPEG1 SLC25A1P5
ZNF57 C1QTNF9 KCNQ1 KIZ ZNF883 PHB1 PRKG1 FTCDNL1 WASHC2EP CTD-3088G3.8 ARHGEF25 TMEM265 BBS12 SLC25A34 TSLP VPS11 VWFP1 RP11-104G3.2 MISFA SMIM10L1 VPS52 IDS FGF14 MED18 ZFP41
SULT1A3 PRKRA MOSMO PLAC9 C10orf143 TUBA3C CERS6 RP11-261C10.7 ALKBH6 FCGR1BP ADAD2 RGS5 IGHG2 TTC36 TLR2 APOBEC3A TEKT4P2 LILRA3 RP11-574E24.3 GFOD3P MRPL35 PAIP2 ZNF512 SEC16B SLC30A5
HLA-J TDH ENDOU MT1JP PSMB8 IL2RA UBE2Q2 SPAAR SKOR1 BEND3P1 RP11-113D6.10 CPO SIGLEC11 TRDC BDKRB2 KDM8 FLRT1 SIGLEC9 RP11-274B21.12 MEI4 CALHM6 ACOT6 TMEM128 SAA1 RNASE2
